# cell elongation involved in imaginal disc-derived wing morphogenesis (GO:0090254)

Organism: Drosophila melanogaster
Source: FlyEnrichr library GO Biological Process 2018
Set type: genes annotated to a Gene Ontology biological process

Genes (11):
sqh, pan, shg, tkv, RhoGEF2, arm, vg, Dad, wg, Rho1, arr
